Gene list: nonhomologous end joining complex
Species: Homo sapiens
Database: Harmonizome dataset COMPARTMENTS Text-mining Protein Localization Evidence Scores
Description: A protein complex that plays a role in DNA double-strand break repair via nonhomologous end joining. Such complexes typically contain a specialized DNA ligase (e.g. Lig4 in eukaryotes) and one or more proteins that bind to DNA ends. (Gene Ontology, GO_0070419)
Set type: cellular component
Association: protein-cellular component associations from automated text-mining of biomedical literature
Measurement: association by text-mining

Genes (261):
PRKDC, XRCC4, XRCC6, LIG4, ATM, RAD51, MRE11, H2AX, RAD50, RAD52, DCLRE1C, NHEJ1, BRCA1, XRCC5, XRCC2, XRCC3, LIG3, POLM, BRCA2, XRCC1, AICDA, SETMAR, LIG1, EXO1, POLL,
TP53, ZKSCAN7, CHEK1, PARP1, RAG1, MDC1, APLF, RAD51C, WRN, RAG2, ATR, PPP6R3, MSH2, PNKP, RNF168, FANCD2, RAD54L, ERCC4, ATP23, NBAS, RAD18, DCLRE1A, PPP6R2, NBN, HEATR4,
RAD54B, CIRBP-AS1, CYRIA, DEPDC4, TRIM7, PLSCR2, USP42, PSORS1C2, SCAND3, ZBED8, ATXN7L1, ERCC1, FBXO24, PPP6R1, MDM2, TP53BP1, REV3L, TERF2, RAD51AP1, ENPP5, UIMC1, TDP2, RNF8, ERCC2, PARP3,
UBA2, MSL1, PARP2, TDP1, XRRA1, MLH1, TOP1, FBXL12, FBXO28, BLM, GNG10, PSORS1C1, BANP, UNG, PCNA, SBNO2, POLD2, EGFR, SETD3, PLP1, BMP8A, UBE2K, MACROH2A1, DCAF11, OGG1,
H4C2, H4C1, H4C8, H4C9, H4C15, H4C3, H4C11, H4C14, H4C12, H4C5, H4C4, H4C6, H4C13, H4C16, SMG1, POLQ, BCR, PARP4, RNF169, RAB9B, RNF144A, FEN1, H2AC7, H2AC17, H2AC14,
H2AJ, H2AC12, H2AC11, MACROH2A2, H2AC4, H2AC8, H2AZ2, H2AB1, H2AB2, POT1, CELA3A, ZNF461, TOP2B, C6orf15, DNASE2, BARD1, TCF19, TEP1, DNTT, ERCC5, RAD51B, FANCA, TRIM4, CCNA2, RBBP8,
MSH4, H2BC26, H2BC18, H2BC9, H2BC5, H2BC7, H2BC4, H2BC1, BRIP1, SMARCA5, AUTS2, MSH6, PRKN, XPA, NPAP1, APTX, TSN, RAB11FIP5, CCHCR1, FER, HOXD13, CHEK2, APEX1, FLT3, GMCL1,
TENT4A, SMARCA2, HUS1, MEIG1, NEIL1, SUB1, VCX3B, VCX2, VCX, ATP5F1D, PRKRA, MSH5, XPC, SMARCC1, TERF1, BCKDHB, SMC6, H3-7, PMS2, NUFIP1, UBE2V2, H3-3A, H3-3B, TFIP11, VCX3A,
NIT2, SLC35C1, FBXL19, FANCC, CCNA1, TRIM3, MIDN, HDAC9, H2AC20, H2AC18, H2AC19, CDKN2A, KMT5A, DNMT3B, ASXL1, MVP, PSMC3IP, SMARCC2, UBE2N, KDM4D, PRKAA2, RING1, PTCH1, MIR100, NONO,
CDK2, PRKY, PRKX, NRAS, CCNO, CRPPA, RAD9A, AVEN, ZNF350, EYA4, WDR48, IARS1, GRHL1, PPP1R12C, NEIL2, ERCC3, PSMD14, KAT5, TENM4, RNF40, SPO11, ECH1, UVRAG, IGF1R, TREX2,
RECQL4, RAD23B, TRIM28, PPP4R2, PPP4C, RNF4, TRIP13, PMP22, PIF1, BCCIP, FIP1L1
